# Plasmodium falciparum malaria

Organism: Xenopus tropicalis
Source: Alliance of Genome Resources disease annotations
Evidence codes: IEA electronic annotation

A malaria described as a severe form of the disease caused by a parasite Plasmodium falciparum, which is marked by irrregular recurrence of paroxysms and prolonged or continuous fever.

Associated genes (28):
- LOC100490385 (glutathione S-transferase P 1): implicated via orthology, IEA based on GSTP1 (Hsa)
- LOC116406860 (Fc receptor-like protein 3): implicated via orthology, IEA based on FCGR2A (Hsa)
- cast (calpastatin): marker via orthology, IEA based on CAST (Hsa)
- LOC100491742 (histo-blood group ABO system transferase): implicated via orthology, IEA based on ABO (Hsa)
- XB5960289 (provisional ortholog of Fc receptor like 4): implicated via orthology, IEA based on FCGR2A (Hsa)
- adamts13 (ADAM metallopeptidase with thrombospondin type 1 motif 13): marker via orthology, IEA based on ADAMTS13 (Hsa)
- LOC105946710 (C-C motif chemokine 4 homolog): marker via orthology, IEA based on CCL4 (Hsa)
- LOC101734865 (histo-blood group ABO system transferase): implicated via orthology, IEA based on ABO (Hsa)
- LOC100492907 (histo-blood group ABO system transferase): implicated via orthology, IEA based on ABO (Hsa)
- mhc2-dab (major histocompatibility complex, class II, DA beta): implicated via orthology, IEA based on HLA-DQB1 (Hsa)
- fcgr1 (Fc receptor, IgG, high affinity I): implicated via orthology, IEA based on FCGR2A (Hsa)
- LOC116406858 (high affinity immunoglobulin gamma Fc receptor I-like): implicated via orthology, IEA based on FCGR2A (Hsa)
- fcrla (high affinity immunoglobulin gamma Fc receptor I): implicated via orthology, IEA based on FCGR2A (Hsa)
- abo.4 (ABO, alpha 1-3-N-acetylgalactosaminyltransferase and alpha 1-3-galactosyltransferase gene 4): implicated via orthology, IEA based on ABO (Hsa)
- fcrlb (Fc receptor like B): implicated via orthology, IEA based on FCGR2A (Hsa)
- mbl2 (mannose binding lectin 2): implicated via orthology, IEA based on MBL2 (Hsa)
- LOC100494132 (Fc receptor-like protein 6): implicated via orthology, IEA based on FCGR2A (Hsa)
- g6pd (glucose-6-phosphate dehydrogenase): implicated via orthology, IEA based on G6PD (Hsa)
- LOC100494460 (Fc receptor-like protein 2): implicated via orthology, IEA based on FCGR2A (Hsa)
- LOC101730710 (glutathione S-transferase P 1): implicated via orthology, IEA based on GSTP1 (Hsa)
- ccl4 (C-C motif chemokine ligand 4): marker via orthology, IEA based on CCL4 (Hsa)
- abo (ABO, alpha 1-3-N-acetylgalactosaminyltransferase and alpha 1-3-galactosyltransferase): implicated via orthology, IEA based on ABO (Hsa)
- LOC100491908 (histo-blood group ABO system transferase): implicated via orthology, IEA based on ABO (Hsa)
- abo.2 (ABO, alpha 1-3-N-acetylgalactosaminyltransferase and alpha 1-3-galactosyltransferase gene 2): implicated via orthology, IEA based on ABO (Hsa)
- il10 (interleukin 10): marker via orthology, IEA based on IL10 (Hsa)
- LOC116406760 (histo-blood group ABO system transferase-like): implicated via orthology, IEA based on ABO (Hsa)
- tnf (tumor necrosis factor): marker via orthology, IEA based on TNF (Hsa)
- LOC100491571 (histo-blood group ABO system transferase): implicated via orthology, IEA based on ABO (Hsa)

Identifier: DOID:14067
Synonyms: falciparum malaria; malaria fever, subtertian; malignant tertian fever
Parent terms: is a malaria
